Gene list: PE(22:5(7Z,10Z,13Z,16Z,19Z)/20:3(8Z,11Z,14Z))
Species: Homo sapiens
Database: Harmonizome dataset HMDB Metabolites of Enzymes
Link: http://www.hmdb.ca/metabolites/HMDB09662
Set type: metabolite
Association: protein-metabolite associations by manual literature curation
Measurement: association by literature curation

Genes (42):
- ATP8B1 (ATPase phospholipid transporting 8B1)
- ATP8B2 (ATPase phospholipid transporting 8B2)
- PLA2G4A (phospholipase A2 group IVA)
- ATP8B4 (ATPase phospholipid transporting 8B4 (putative))
- ATP8A2 (ATPase phospholipid transporting 8A2)
- PLA2G4B (phospholipase A2 group IVB)
- PLSCR4 (phospholipid scramblase 4)
- SELENOI (selenoprotein I)
- PLSCR5 (phospholipid scramblase family member 5)
- PLA2G10 (phospholipase A2 group X)
- ATP9A (ATPase phospholipid transporting 9A)
- PLSCR2 (phospholipid scramblase 2)
- ABHD4 (abhydrolase domain containing 4, N-acyl phospholipase B)
- PEBP4 (phosphatidylethanolamine binding protein 4)
- PEMT (phosphatidylethanolamine N-methyltransferase)
- PLA2G6 (phospholipase A2 group VI)
- PLD2 (phospholipase D2)
- PLSCR3 (phospholipid scramblase 3)
- PLA2G12B (phospholipase A2 group XIIB)
- PLD3 (phospholipase D family member 3)
- ATP8B3 (ATPase phospholipid transporting 8B3)
- PLD4 (phospholipase D family member 4)
- PISD (phosphatidylserine decarboxylase)
- PLD1 (phospholipase D1)
- PLA2G1B (phospholipase A2 group IB)
- ATP10D (ATPase phospholipid transporting 10D (putative))
- ATP10A (ATPase phospholipid transporting 10A (putative))
- ATP8A1 (ATPase phospholipid transporting 8A1)
- CEPT1 (choline/ethanolamine phosphotransferase 1)
- PLTP (phospholipid transfer protein)
- ATP11A (ATPase phospholipid transporting 11A)
- PLA2G2F (phospholipase A2 group IIF)
- PLA2G2E (phospholipase A2 group IIE)
- PLA2G2D (phospholipase A2 group IID)
- ATP11C (ATPase phospholipid transporting 11C (ATP11C blood group))
- NAPEPLD (N-acyl phosphatidylethanolamine phospholipase D)
- ATP10B (ATPase phospholipid transporting 10B (putative))
- PLSCR1 (phospholipid scramblase 1)
- ATP11B (ATPase phospholipid transporting 11B (putative))
- PEBP1 (phosphatidylethanolamine binding protein 1)
- PLA2G5 (phospholipase A2 group V)
- PLA2G3 (phospholipase A2 group III)
